microRNA set: beta-Alanine metabolism
Species: Rattus norvegicus
Database: miEAA, KEGG mature

microRNAs (2):
rno-miR-500-3p, rno-miR-23a-3p
